Organism: Homo sapiens
Source: Gene Ontology annotations
Aspect: biological process
Evidence codes: IDA direct assay; IEA electronic annotation; IMP mutant phenotype; TAS traceable author statement

Genes annotated directly (5):
- ADTRP (androgen dependent TFPI regulating protein): involved in, IMP (part of cellular response to oxidised low-density lipoprotein particle stimulus; occurs in endothelial cell of umbilical vein) PMID:28341552
- GDF15 (growth differentiation factor 15): involved in, IEA
- HMOX1 (heme oxygenase 1): involved in, TAS PMID:14525760
- HOXA7 (homeobox A7): involved in, IDA PMID:14704364
- IL33 (interleukin 33): involved in, IEA

Further genes annotated to more specific terms (42):
MIR24-1, MIR146A, SLAMF8, LRCH1, EMILIN1, BCR, APOD, RIPOR2, IL27RA, DDT, PTGER4, CD69, MIR223, GREM1, CXCL12, CCN3, DPP4, PADI2, CD300A, SLIT2, NBL1, BMP5, STAP1, AKT1, CCL25,
GCSAM, MIA3, MIF, TNFAIP6, WASL, DUSP1, MIR128-1, CCL2, CCL28, PLCB1, C5AR2, RIN3, CCL21, KLRK1, C5, CD200, CD200R1

GO term: negative regulation of leukocyte migration
Any process that stops, prevents, or reduces the frequency, rate, or extent of leukocyte migration.
Identifier: GO:0002686
Synonyms: down regulation of leukocyte migration; down-regulation of leukocyte migration; downregulation of leukocyte migration; negative regulation of immune cell migration; negative regulation of leucocyte migration
Parent terms: is a negative regulation of immune system process; is a regulation of leukocyte migration; is a negative regulation of cell migration
Regulates: negatively regulates leukocyte migration
Child terms with annotated genes: negative regulation of leukocyte chemotaxis (18); negative regulation of cellular extravasation (9); negative regulation of mononuclear cell migration (31); negative regulation of neutrophil migration (6); negative regulation of eosinophil migration (2)
